GO term: protein methyltransferase activity
Species: Canis lupus familiaris
Database: Gene Ontology annotations
Description: Catalysis of the transfer of a methyl group (CH3-) to a protein.
Identifier: GO:0008276
Synonyms: protein methylase activity
Parent terms: is a methyltransferase activity; is a catalytic activity, acting on a protein
Child terms with annotated genes: methylated-DNA-[protein]-cysteine S-methyltransferase activity (1); diphthine synthase activity (1); protein-arginine N-methyltransferase activity (14); protein-lysine N-methyltransferase activity (53); protein-L-histidine N-tele-methyltransferase activity (2); protein-glutamine N-methyltransferase activity (4); histone methyltransferase activity (55); protein carboxyl O-methyltransferase activity (6); N-terminal protein N-methyltransferase activity (2); protein-cysteine methyltransferase activity (2); protein-L-histidine N-pros-methyltransferase activity (2); diphthine methyl ester synthase activity (1)
Aspect: molecular function
Evidence codes: IBA biological aspect of ancestor; IEA electronic annotation

Genes annotated directly (3):
- HEMK2 (HemK methyltransferase 2, ETF1 glutamine and histone H4 lysine): enables, IBA; IEA
- METTL21C (methyltransferase 21C, AARS1 lysine): enables, IBA
- METTL21EP: enables, IBA

Genes annotated directly: enables, IEA (10):
ETFBKMT, HEMK1, METTL22, NTMT1, NTMT2, PRMT1, TRMT112, TSLIG3A, TSLIG3B, VCPKMT

Further genes annotated to more specific terms (78):
A0A8I3NED1 A0A8I3P325 ANTKMT ASH1L ATPSCKMT CAMKMT CARM1 CARNMT1 CSKMT DCPH1 DNMT3A DOT1L DPH5 EEF1AKMT1 EEF1AKMT2 EEF1AKMT4 EHMT1 EHMT2 EZH1 EZH2 FBL FBLL1 FBXO11 GPR153 JARID2
KDM6B KMT2A KMT2B KMT2D KMT5B KMT5C LCMT1 LOC100686099 LOC609469 METTL13 METTL18 METTL21A METTL23 METTL9 MGMT NDUFAF7 NSD1 NSD2 NSD3 PCMT1 PCMTD1 PCMTD2 PRDM16 PRDM2 PRDM6
PRDM8 PRMT2 PRMT3 PRMT5 PRMT6 PRMT7 PRMT8 PRMT9 SETBP1 SETD1A SETD1B SETD2 SETD3 SETD4 SETD5 SETD6 SETD7 SETDB1 SETDB2 SETMAR SMYD1 SMYD2 SMYD3 SMYD5 SUV39H1
SUV39H2 TP53BP1 ZNF467
